PMC6711424 F1
Homo sapiens, Enrichr library PFOCR Pathways 2023

Study: PMC6711424
Set type: genes read from a pathway figure of a published paper
Resource: https://pfocr.wikipathways.org/

Genes (15):
MAPK12, YWHAZ, MAPK11, HDC, HNMT, MAPK13, RELA, AOC1, MAPK14, VAMP8, BIK, RELB, SLC22A2, MAPK1, ADCYAP1
